microRNA set: CCL7
Species: Homo sapiens
Database: miEAA, miRTarBase mature

microRNAs (3):
hsa-miR-135b-3p, hsa-let-7f-5p, hsa-miR-26b-5p
